Organism: Homo sapiens
Source: Harmonizome dataset GO Biological Process Annotations
Set type: biological process
Association: gene-biological process associations from curated gene annotations
Measurement: association by literature curation

Genes (8):
ARHGEF2, BDKRB2, EPO, GYPA, MBIP, MLC1, TRPV4, YBX3

Gene set: regulation of response to osmotic stress
Any process that modulates the rate or extent of the response to osmotic stress. (Gene Ontology, GO_0047484)
Link: http://amigo.geneontology.org/amigo/term/GO:0047484
